# Focal Nodular Hyperplasia Of Liver

Organism: Homo sapiens
Source: Harmonizome dataset DisGeNET Gene-Disease Associations
Set type: disease
Association: gene-disease associations curated from genetic association studies
Measurement: genetic association by data aggregation from genome-wide association and other genetic association studies

Genes (29):
FLVCR1, AZIN2, GPT, GADL1, TM7SF2, VPS51, AR, SETD1A, SPTBN2, SLCO1B1, CTNNB1, APC, SLC10A1, NTS, MDM2, ANGPT2, AFP, MST1, ANGPT1, TP53, CD34, GLUL, ABCC3, SETD2, TEK,
SLC26A3, BHLHE22, HNF1A, SPTB

Link: https://www.disgenet.org/browser/0/1/0/C0700636
